Disease: syndromic X-linked intellectual disability Hedera type
Species: Saccharomyces cerevisiae S288C
Database: Alliance of Genome Resources disease annotations
Description: A syndromic X-linked intellectual disability characterized by mild to moderate mental retardation and epilepsy that has material basis in mutation in the ATP6AP2 gene on chromosome Xp11.
Identifier: DOID:0060806
Synonyms: MRXE; MRXSH; syndromic X-linked intellectual developmental disorder, Hedera type; syndromic X-linked mental retardation, Hedera type; X-linked mental retardation with epilepsy
Parent terms: is a syndromic X-linked intellectual disability; is a epilepsy
Evidence codes: IEA electronic annotation

Associated genes (1):
- YHP1 (Yhp1p): implicated via orthology, IEA based on ARX (Hsa)
